# PC(20:1(11Z)/20:5(5Z,8Z,11Z,14Z,17Z))

Organism: Homo sapiens
Source: Harmonizome dataset HMDB Metabolites of Enzymes
Set type: metabolite
Association: protein-metabolite associations by manual literature curation
Measurement: association by literature curation

Genes (77):
PLSCR2, PLA2G12B, LRAT, ATP8B2, PLA2G2A, LYPLA2, PNPLA6, PCTP, SCGB1A1, LCAT, ATP8B3, PEMT, APOA5, PLA2G4B, LPCAT3, PLD6, PLA2G6, PLA2G1B, MOGAT2, PITPNA, PITPNM1, PLD1, PLTP, PLA2G2E, PLB1,
CEPT1, PLSCR3, PLA2G4A, PEBP1, PCYT1A, SGMS1, ATP9A, PLD4, ATP11B, LYPLA1, PLSCR4, PLA2G4F, PLA2G2F, ATP10D, PLA2G4D, CLC, PLA2G2D, SGMS2, PLA2G10, ATP10B, PLCD3, PLA2G12A, PLA2G4C, ARFGAP1, PLA2G5,
LPCAT1, BDH1, PLA2G15, CHKA, PLA2G4E, ATP8A1, PEBP4, PITPNM3, LPCAT2, ATP10A, ATP11C, PITPNM2, PLD3, PITPNB, PLA2G2C, ATP8B4, PLD2, ABCB4, CHPT1, PLSCR5, PCYT1B, PLA2G3, ATP8B1, PLSCR1, PTDSS1,
ATP11A, ATP8A2

Link: http://www.hmdb.ca/metabolites/HMDB08314
